Organism: Danio rerio
Source: Alliance of Genome Resources disease annotations
Further genes annotated only to more specific terms: 741
Evidence codes: IEA electronic annotation

Associated genes (118):
- aldh2.2 (aldehyde dehydrogenase 2 family member, tandem duplicate 2): implicated via orthology, IEA based on ALDH2 (Hsa)
- slc18a2 (solute carrier family 18 member 2): marker via orthology, IEA based on Slc18a2 (Rno)
- drd4b (dopamine receptor D4b): marker via orthology, IEA based on Drd4 (Rno) | implicated via orthology, IEA based on DRD4 (Hsa)
- casp8 (caspase 8, apoptosis-related cysteine peptidase): marker via orthology, IEA based on Casp8 (Rno)
- sncgb (synuclein, gamma b (breast cancer-specific protein 1)): implicated via orthology, IEA based on Sncg (Rno)
- per2 (period circadian clock 2): marker via orthology, IEA based on PER2 (Hsa)
- htr3b (5-hydroxytryptamine receptor 3B): implicated via orthology, IEA based on HTR3B (Hsa)
- hmgb1a (high mobility group box 1a): marker via orthology, IEA based on Hmgb1 (Rno)
- grk3 (G protein-coupled receptor kinase 3): marker via orthology, IEA based on GRK3 (Hsa)
- slc2a1a (solute carrier family 2 member 1a): implicated via orthology, IEA based on Slc2a1 (Rno)
- cdh13 (cadherin 13, H-cadherin (heart)): implicated via orthology, IEA based on Cdh13 (Rno)
- mt-co2 (cytochrome c oxidase II, mitochondrial): marker via orthology, IEA based on Mt-co2 (Rno)
- csf1ra (colony stimulating factor 1 receptor, a): marker via orthology, IEA based on Csf1r (Rno)
- crhbp (corticotropin releasing hormone binding protein): implicated via orthology, IEA based on CRHBP (Hsa)
- pla2g4ab (phospholipase A2, group IVAb (cytosolic, calcium-dependent)): marker via orthology, IEA based on Pla2g4a (Rno)
- mir223 (microRNA 223): marker via orthology, IEA based on MIR223 (Hsa)
- adh8b (alcohol dehydrogenase 8b): marker via orthology, IEA based on Adh1c (Rno), Adh4 (Rno)
- grm2b (glutamate metabotropic receptor 2b): implicated via orthology, IEA based on Grm2 (Rno)
- pla2g4aa (phospholipase A2, group IVAa (cytosolic, calcium-dependent)): marker via orthology, IEA based on Pla2g4a (Rno)
- zgc:77938 (zgc:77938): marker via orthology, IEA based on Adh1c (Rno), Adh4 (Rno)
- grm5b (glutamate metabotropic receptor 5b): marker via orthology, IEA based on Grm5 (Rno)
- drd4-rs (dopamine receptor D4 related sequence): implicated via orthology, IEA based on DRD4 (Hsa) | marker via orthology, IEA based on Drd4 (Rno)
- ntrk2a (neurotrophic tyrosine kinase, receptor, type 2a): marker via orthology, IEA based on Ntrk2 (Rno)
- pomcb (proopiomelanocortin b): marker via orthology, IEA based on POMC (Hsa), Pomc (Rno); IEA based on Pomc (Rno)
- gpx4a (glutathione peroxidase 4a): marker via orthology, IEA based on Gpx4 (Rno)
- ache (acetylcholinesterase (Yt blood group)): marker via orthology, IEA based on Ache (Rno)
- cybb (cytochrome b-245 beta chain): marker via orthology, IEA based on Cybb (Rno)
- drd2a (dopamine receptor D2a): implicated via orthology, IEA based on Drd2 (Rno)
- ngfrb (nerve growth factor receptor b): marker via orthology, IEA based on Ngfr (Rno)
- gdnfa (glial cell derived neurotrophic factor a): implicated via orthology, IEA based on Gdnf (Rno)
- sncga (synuclein, gamma a): implicated via orthology, IEA based on Sncg (Rno)
- disc1 (DISC1 scaffold protein): marker via orthology, IEA based on DISC1 (Hsa)
- dre-mir-21-1 (microRNA 21-1): marker via orthology, IEA based on MIR21 (Hsa)
- galr1a (galanin receptor 1a): implicated via orthology, IEA based on GALR1 (Hsa)
- faslg (Fas ligand (TNF superfamily, member 6)): implicated via orthology, IEA based on Faslg (Rno)
- pnocb (prepronociceptin b): implicated via orthology, IEA based on Pnoc (Rno)
- casp3b (caspase 3, apoptosis-related cysteine peptidase b): marker via orthology, IEA based on Casp3 (Rno)
- slc23a2 (solute carrier family 23 member 2): marker via orthology, IEA based on Slc23a2 (Rno)
- slc18a3a (solute carrier family 18 member 3a): marker via orthology, IEA based on Slc18a3 (Rno)
- nfkbiab (nuclear factor of kappa light polypeptide gene enhancer in B-cells inhibitor, alpha b): marker via orthology, IEA based on Nfkbia (Rno)
- gdnfb (glial cell derived neurotrophic factor b): implicated via orthology, IEA based on Gdnf (Rno)
- dre-mir-21-2 (microRNA 21-2): marker via orthology, IEA based on MIR21 (Hsa)
- grm2a (glutamate metabotropic receptor 2a): implicated via orthology, IEA based on Grm2 (Rno)
- ccl35.2 (chemokine (C-C motif) ligand 35, duplicate 2): marker via orthology, IEA based on Ccl2 (Rno)
- adh8a (alcohol dehydrogenase 8a): marker via orthology, IEA based on Adh1c (Rno), Adh4 (Rno)
- crhb (corticotropin releasing hormone b): marker via orthology, IEA based on Crh (Rno)
- ccl38.1 (chemokine (C-C motif) ligand 38, duplicate 1): marker via orthology, IEA based on Ccl2 (Rno)
- jun (Jun proto-oncogene, AP-1 transcription factor subunit): marker via orthology, IEA based on Jun (Rno)
- nr3c2 (nuclear receptor subfamily 3, group C, member 2): implicated via orthology, IEA based on NR3C2 (Hsa)
- tnfa (tumor necrosis factor a (TNF superfamily, member 2)): marker via orthology, IEA based on Tnf (Rno)
- tlr4ba (toll-like receptor 4b, duplicate a): marker via orthology, IEA based on Tlr4 (Rno)
- pla2g6 (phospholipase A2, group VI (cytosolic, calcium-independent)): marker via orthology, IEA based on Pla2g6 (Rno)
- faah (fatty acid amide hydrolase): implicated via orthology, IEA based on FAAH (Hsa)
- ptena (phosphatase and tensin homolog A): implicated via orthology, IEA based on Pten (Rno)
- adh5l (alcohol dehydrogenase 5-like): marker via orthology, IEA based on Adh1c (Rno), Adh4 (Rno)
- kcnma1b (potassium calcium-activated channel subfamily M alpha 1b): implicated via orthology, IEA based on slo (Dme)
- pomca (proopiomelanocortin a): marker via orthology, IEA based on POMC (Hsa), Pomc (Rno); IEA based on Pomc (Rno)
- il1b (interleukin 1, beta): marker via orthology, IEA based on Il1b (Rno)
- mir146a (microRNA 146a): marker via orthology, IEA based on MIR146A (Hsa)
- hmgb1b (high mobility group box 1b): marker via orthology, IEA based on Hmgb1 (Rno)
- ntrk3b (neurotrophic tyrosine kinase, receptor, type 3b): marker via orthology, IEA based on Ntrk3 (Rno)
- s100b (S100 calcium binding protein, beta (neural)): marker via orthology, IEA based on S100b (Rno)
- si:zfos-411a11.2 (si:zfos-411a11.2): implicated via orthology, IEA based on CYP2E1 (Hsa)
- drd2b (dopamine receptor D2b): implicated via orthology, IEA based on Drd2 (Rno)
- fosab (Fos proto-oncogene, AP-1 transcription factor subunit b): marker via orthology, IEA based on Fos (Rno)
- grk5l (G protein-coupled receptor kinase 5 like): marker via orthology, IEA based on GRK5 (Hsa)
- lhx8a (LIM homeobox 8a): marker via orthology, IEA based on Lhx8 (Rno)
- oprk1 (opioid receptor, kappa 1): implicated via orthology, IEA based on Oprk1 (Rno)
- fosaa (Fos proto-oncogene, AP-1 transcription factor subunit a): marker via orthology, IEA based on Fos (Rno)
- drd4a (dopamine receptor D4a): implicated via orthology, IEA based on DRD4 (Hsa)
- parp1 (poly (ADP-ribose) polymerase 1): marker via orthology, IEA based on Parp1 (Rno)
- grm5a (glutamate metabotropic receptor 5a): marker via orthology, IEA based on Grm5 (Rno)
- ptenb (phosphatase and tensin homolog B): implicated via orthology, IEA based on Pten (Rno)
- slc6a4b (solute carrier family 6 member 4b): implicated via orthology, IEA based on SLC6A4 (Hsa)
- cahz (carbonic anhydrase): marker via orthology, IEA based on Ca3 (Rno)
- gpx4b (glutathione peroxidase 4b): marker via orthology, IEA based on Gpx4 (Rno)
- ehmt2 (euchromatic histone lysine methyltransferase 2): marker via orthology, IEA based on Ehmt2 (Rno)
- csf1rb (colony stimulating factor 1 receptor, b): marker via orthology, IEA based on Csf1r (Rno)
- ngfa (nerve growth factor a (beta polypeptide)): marker via orthology, IEA based on NGF (Hsa), Ngf (Rno)
- drd1b (dopamine receptor D1b): marker via orthology, IEA based on Drd1 (Rno)
- pdyn (prodynorphin): implicated via orthology, IEA based on PDYN (Hsa), Pdyn (Rno) | marker via orthology, IEA based on Pdyn (Rno)
- ccl38.6 (chemokine (C-C motif) ligand 38, duplicate 6): marker via orthology, IEA based on Ccl2 (Rno)
- ntf3 (neurotrophin 3): marker via orthology, IEA based on Ntf3 (Rno)
- rela (RELA proto-oncogene, NF-kB subunit a): marker via orthology, IEA based on Rela (Rno)
- avp (arginine vasopressin): implicated via orthology, IEA based on AVP (Hsa)
- rest (RE1-silencing transcription factor): marker via orthology, IEA based on Rest (Rno)
- egr1 (early growth response 1): marker via orthology, IEA based on Egr1 (Rno)
- ppa2 (inorganic pyrophosphatase 2): implicated via orthology, IEA based on PPA2 (Hsa)
- htr2cl1 (5-hydroxytryptamine (serotonin) receptor 2C, G protein-coupled-like 1): implicated via orthology, IEA based on Htr2c (Rno)
- galr1b (galanin receptor 1b): implicated via orthology, IEA based on GALR1 (Hsa)
- casp3a (caspase 3, apoptosis-related cysteine peptidase a): marker via orthology, IEA based on Casp3 (Rno)
- chata (choline O-acetyltransferase a): marker via orthology, IEA based on Chat (Rno)
- cfl1 (cofilin 1): marker via orthology, IEA based on Cfl1 (Rno)
- gsk3ba (glycogen synthase kinase 3 beta, genome duplicate a): implicated via orthology, IEA based on Gsk3b (Rno)
- mecp2 (methyl CpG binding protein 2): implicated via orthology, IEA based on Mecp2 (Rno)
- slc18a3b (solute carrier family 18 member 3b): marker via orthology, IEA based on Slc18a3 (Rno)
- nr3c1 (nuclear receptor subfamily 3, group C, member 1 (glucocorticoid receptor)): implicated via orthology, IEA based on Nr3c1 (Rno); IEA based on NR3C1 (Hsa)
- aldh2.1 (aldehyde dehydrogenase 2 family member, tandem duplicate 1): implicated via orthology, IEA based on ALDH2 (Hsa)
- chrna7a (cholinergic receptor nicotinic alpha 7 subunit): marker via orthology, IEA based on Chrna7 (Rno)
- tph2 (tryptophan hydroxylase 2 (tryptophan 5-monooxygenase)): implicated via orthology, IEA based on TPH2 (Hsa)
- abat (4-aminobutyrate aminotransferase): implicated via orthology, IEA based on Abat (Rno)
- kcnma1a (potassium calcium-activated channel subfamily M alpha 1a): implicated via orthology, IEA based on slo (Dme)
- il6 (interleukin 6 (interferon, beta 2)): marker via orthology, IEA based on Il6 (Rno)
- pnoca (prepronociceptin a): implicated via orthology, IEA based on Pnoc (Rno)
- slc6a4a (solute carrier family 6 member 4a): implicated via orthology, IEA based on SLC6A4 (Hsa)
- cyp2y3 (cytochrome P450, family 2, subfamily Y, polypeptide 3): implicated via orthology, IEA based on CYP2E1 (Hsa)
- gpx3 (glutathione peroxidase 3): marker via orthology, IEA based on Gpx3 (Rno)
- gpx1b (glutathione peroxidase 1b): marker via orthology, IEA based on Gpx1 (Rno)
- cd4-1 (CD4-1 molecule): marker via orthology, IEA based on Cd4 (Rno)
- myd88 (MYD88 innate immune signal transduction adaptor): marker via orthology, IEA based on Myd88 (Rno)
- oprl1 (opiate receptor-like 1): implicated via orthology, IEA based on OPRL1 (Hsa) | marker via orthology, IEA based on Oprl1 (Rno)
- bdnf (brain derived neurotrophic factor): implicated via orthology, IEA based on Bdnf (Rno) | marker via orthology, IEA based on Bdnf (Rno)
- prmt6 (protein arginine methyltransferase 6): marker via orthology, IEA based on Prmt6 (Rno)
- ngfb (nerve growth factor b (beta polypeptide)): marker via orthology, IEA based on NGF (Hsa), Ngf (Rno)
- gpx1a (glutathione peroxidase 1a): marker via orthology, IEA based on Gpx1 (Rno)
- gabra1 (gamma-aminobutyric acid type A receptor subunit alpha1): marker via orthology, IEA based on Gabra1 (Rno)
- gabra3 (gamma-aminobutyric acid type A receptor subunit alpha3): marker via orthology, IEA based on Gabra3 (Rno)
- oxt (oxytocin): implicated via orthology, IEA based on AVP (Hsa)

Disease: substance-related disorder
A disease of mental health involving the abuse or dependence on a substance that is ingested in order to produce a high, alter one's senses, or otherwise affect functioning.
Identifier: DOID:303
Synonyms: organic mental disorders, substance induced; PSAB; substance-related disorders; substance use disorder; substance use disorders
Parent terms: is a disease of mental health; is a Chemically-Induced Disorders
Child terms with annotated genes: withdrawal disorder (110); substance abuse (416); substance-induced psychosis (100); Alcohol-Related Disorders (705); Narcotic-Related Disorders (129); Cocaine-Related Disorders (105); neonatal abstinence syndrome (8); substance dependence (327)
